Leukoencephalopathy, Progressive Multifocal
Homo sapiens, Enrichr library DisGeNET

Set type: genes associated with a disease
Resource: https://www.disgenet.org

Genes (104):
RAG1, CCL2, MIR629, ANXA2, MTOR, CXCL10, CSNK2A1, NCOR1, CCDC6, RBM8A, STAT1, IGHMBP2, IFNB1, TRBV20OR9-2, SCLT1, TST1, SUMO2, RAB40B, NFATC1, RUNX1T1, PRAM1, ELK4, EIF4E, MIR126, IFNG,
TAT, CAT, MBP, TRIM69, CCND1, MTR, NRSN1, SUMO3, HDAC1, EGF, LAMC2, MXD4, DAXX, UBA7, GFAP, MAD1L1, BCR, HIF1A, ABL1, DOCK8, PPARG, HIPK2, CBLL2, DEFB4A, PDIK1L,
BCL2, HDAC9, PFAS, MXD1, TCHP, POU2AF1, SPIB, HBB, CD9, PRKN, PSAP, TERF1, PCNA, XPR1, SP100, HTR2A, CEBPB, SUMO1, SOAT1, PTPRH, RAD51, CHP1, SNIP1, RNF4, TP53,
IKBKG, SENP1, MNAT1, IRF8, TPPP, PPARGC1A, SMC5, RUNX1, BLNK, RARA, BCRP3, MAGT1, CSF2, TNFRSF1A, TERT, TNFSF10, NT5C3A, TMED2, CD6, TNF, ITGAL, KAT5, PML, DEFB4B, GCN1,
PAX5, EGR1, RARB, MUL1
